# mitogen-activated protein kinase binding

Organism: Drosophila melanogaster
Source: Gene Ontology annotations
Aspect: molecular function
Evidence codes: IBA biological aspect of ancestor; IPI physical interaction

Binding to a mitogen-activated protein kinase.

Genes annotated directly (4):
- S6kII (Ribosomal protein S6 kinase II): enables, IPI with rl (part of negative regulation of protein import into nucleus; part of negative regulation of ERK1 and ERK2 cascade) PMID:16763554
- Lk6 (Lk6 kinase): enables, IPI with rl PMID:15487973
- Pp2C1 (Protein phosphatase 2C): enables, IBA
- MAPk-Ak2 (MAP kinase activated protein-kinase-2): enables, IBA

Identifier: GO:0051019
Synonyms: MAP kinase binding; MAPK binding
Parent terms: is a protein kinase binding
